Organism: Drosophila melanogaster
Source: FlyBase phenotype annotations (phenotypic class, or the anatomical structure affected)

Genes whose perturbation gives this phenotype (4):
- Clk (Clock): Clk<SV40.Tag:V5> PMID:25952406; Clk<Δ1-4.Tag:V5> PMID:25952406
- gl (glass): gl<60j> PMID:11343659
- so (sine oculis): so<1> PMID:8276996
- sol (small optic lobes): sol<1> PMID:8276996

Further genes annotated to more specific terms (14):
Nlg4, Atpalpha, Rh7, cry, mir-263b, Fbxl4, disco, Fmr1, Pink1, Bx, Fer2, mt:ATPase6, Dscam1, mir-210

Phenotype: Pdf neuron
Neuron that expresses Pigment-dispersing factor, Pdf (FBgn0023178).
Identifier: FBbt:00003761
Synonyms: PDF; pigment-dispersing hormone-immunoreactive neuron
Parent terms: is a peptidergic neuron; is a neurosecretory neuron
Child terms with annotated genes: adult Pdf neuron (14); pupal Pdf neuron (1)
